# intramolecular oxidoreductase activity, transposing C=C bonds (GO:0016863)

Organism: Mus musculus
Source: miEAA, GO Annotations indirect mature

microRNAs (22):
mmu-miR-124-3p mmu-miR-1896 mmu-miR-3087-3p mmu-miR-329-3p mmu-miR-331-3p mmu-miR-335-3p mmu-miR-3470b mmu-miR-362-3p mmu-miR-376c-3p mmu-miR-466d-5p mmu-miR-466f-3p mmu-miR-466i-3p mmu-miR-466i-5p mmu-miR-466k mmu-miR-466l-5p mmu-miR-466n-5p mmu-miR-467f mmu-miR-669a-5p mmu-miR-669f-3p mmu-miR-669f-5p mmu-miR-669l-5p mmu-miR-669p-5p
